Organism: Rattus norvegicus
Source: Rat Genome Database Pathway Ontology annotations
Evidence codes: ISO sequence orthology

Genes annotated directly: ISO from SMPDB (59):
- Atp1a1 (ATPase Na+/K+ transporting subunit alpha 1)
- Pln (phospholamban)
- Atp1b4 (ATPase Na+/K+ transporting family member beta 4)
- Itpr1 (inositol 1,4,5-trisphosphate receptor, type 1)
- Tpm1 (tropomyosin 1)
- Tnnt3 (troponin T3, fast skeletal type)
- Cacna1h (calcium voltage-gated channel subunit alpha1 H)
- Ryr2 (ryanodine receptor 2)
- Prkaca (protein kinase cAMP-activated catalytic subunit alpha)
- Atp1a2 (ATPase Na+/K+ transporting subunit alpha 2)
- Sntb1 (syntrophin, beta 1)
- Kcnq1 (potassium voltage-gated channel subfamily Q member 1)
- Sntb2 (syntrophin, beta 2)
- Atp1b1 (ATPase Na+/K+ transporting subunit beta 1)
- Atp1b3 (ATPase Na+/K+ transporting subunit beta 3)
- Slc8a1 (solute carrier family 8 member A1)
- Tnnc2 (troponin C2, fast skeletal type)
- Kcne2 (potassium voltage-gated channel subfamily E regulatory subunit 2)
- Tnnt2 (troponin T2, cardiac type)
- Scn5a (sodium voltage-gated channel alpha subunit 5)
- Tnni1 (troponin I1, slow skeletal type)
- Kcnj8 (potassium inwardly-rectifying channel, subfamily J, member 8)
- Chrm2 (cholinergic receptor, muscarinic 2)
- Mylk (myosin light chain kinase)
- Kcnd3 (potassium voltage-gated channel subfamily D member 3)
- Kcnk1 (potassium two pore domain channel subfamily K member 1)
- Tnni3 (troponin I3, cardiac type)
- Tnnt1 (troponin T1, slow skeletal type)
- Kcnh2 (potassium voltage-gated channel subfamily H member 2)
- Cacnb1 (calcium voltage-gated channel auxiliary subunit beta 1)
- Kcnj3 (potassium inwardly-rectifying channel, subfamily J, member 3)
- Cacna2d2 (calcium voltage-gated channel auxiliary subunit alpha2delta 2)
- Abcc9 (ATP binding cassette subfamily C member 9)
- Fxyd2 (FXYD domain-containing ion transport regulator 2)
- Atp1b2 (ATPase Na+/K+ transporting subunit beta 2)
- Prkar1a (protein kinase cAMP-dependent type I regulatory subunit alpha)
- Plcb1 (phospholipase C beta 1)
- Dlg1 (discs large MAGUK scaffold protein 1)
- Cacna1g (calcium voltage-gated channel subunit alpha1 G)
- Adrb1 (adrenoceptor beta 1)
- Kcnj2 (potassium inwardly-rectifying channel, subfamily J, member 2)
- Cacna1c (calcium voltage-gated channel subunit alpha1 C)
- Agtr1a (angiotensin II receptor, type 1a)
- Atp1a4 (ATPase Na+/K+ transporting subunit alpha 4)
- Hcn4 (hyperpolarization activated cyclic nucleotide-gated potassium channel 4)
- Kcne1 (potassium voltage-gated channel subfamily E regulatory subunit 1)
- Atp2a2 (ATPase sarcoplasmic/endoplasmic reticulum Ca2+ transporting 2)
- Tnnc1 (troponin C1, slow skeletal and cardiac type)
- Kcna5 (potassium voltage-gated channel subfamily A member 5)
- Atp1a3 (ATPase Na+/K+ transporting subunit alpha 3)
- Tnni2 (troponin I2, fast skeletal type)
- Kcnj11 (potassium inwardly-rectifying channel, subfamily J, member 11)
- Abcc8 (ATP binding cassette subfamily C member 8)
- Kcnip2 (potassium voltage-gated channel interacting protein 2)
- Calm1 (calmodulin 1)
- Kcnj4 (potassium inwardly-rectifying channel, subfamily J, member 4)
- Kcnj5 (potassium inwardly-rectifying channel, subfamily J, member 5)
- Snta1 (syntrophin, alpha 1)
- Tpm2 (tropomyosin 2)

Pathway: verapamil pharmacodynamics pathway
The pathway of verapamil-target interaction and of the biochemical or physiological responses to drug. The drug is an L-type calcium channel blocker used in the treatment of hypertension and other cardiovascular conditions. Genetic variations can cause differences in the response of the organism to the drug.
Identifier: PW:0001687
Parent terms: is a verapamil drug pathway
